Frontotemporal Dementia and/or Amyotrophic Lateral Sclerosis-8
Rattus norvegicus, Rat Genome Database disease ontology annotations

Identifier: DOID:9007226
Synonyms: FTDALS8
Parent terms: is a Frontotemporal Dementia and/or Amyotrophic Lateral Sclerosis
Evidence codes: ISO sequence orthology

Genes annotated directly (1):
- Cyld (CYLD lysine 63 deubiquitinase): ISO from OMIM; ISO from ClinVar PMID:10835629
